Transcription factor: STAT1 (signal transducer and activator of transcription 1)
Species: Homo sapiens
Database: ChEA3 tissue library, lymphatic
Content: genes co-expressed with the factor in samples of this tissue

Co-expressed genes (299):
NCR2, SOS1, LPXN, UBE2L6, IRF9, HPS3, PARP9, PREX1, TEX30, LILRP2, RORC, MPZL3, DDX60, SELPLG, STN1, PRAM1, POGLUT2, SLA, SH2D1B, FAM120B, SLFN12L, EFCAB8, AC254944.1, CD164, SIGLEC7,
CD96, KIT, JAML, DCAF11, RPA1, RBPJ, TOR1A, LTA4H, MYD88, TMEM229B, B3GALT5, TBC1D31, ELOVL6, SLF1, CMTM6, TAPBP, GPR68, GBP5, ARHGEF6, TMIGD2, HERC6, GPR15, TTC31, TPMT, NMUR1,
CENPK, ZKSCAN8, MYL12A, EXOC2, PIGS, ABHD13, NCF4, RCBTB2, RIMOC1, TXK, SF3A3P2, PTGDR, PCIF1, SLC35A4, TRIM21, DAZAP2, OAS3, SLC35G6, KCTD7, LINGO4, PIGV, RP11-452D12.1, CXCR6, MFNG, COLQ,
HTATSF1P2, NCR1, SLC25A40, TAP1, CD40LG, SLC25A35, CENPL, RPA2, PIK3CD, TADA1, AC013264.1, BACC1, GBP4, RNF4, STK24P1, ZBTB16, SPCS2P4, RUNX2, SACM1L, YWHAZ, CCR3, ANO7, IL32, SPDYE21, MSANTD4,
RP11-295B17.6, HCFC1, EXOSC3P1, RTP4, RP11-615J4.4, CRACR2A, IFI35, HELZ, FAM217B, M6PR, BIN2, TAF1B, JAGN1, MAP3K7, NMI, ATP8B4, ACTG1P11, ACTG1P2, EPSTI1, ASF1B, PPCDC, SLC4A10, RPUSD3, ERAP1, BIVM,
CFL1, APOL4, CD58, CBLL1, AK3P5, GOT2P3, STARD4, EDC3, IL12RB1, CLIC1, CD300C, RP11-718M20.5, PTPN7, NCR3, RDM1, EMBP1, KIAA0825, RP1-145M24.1, UBA52P6, PSME2P2, FSD1, GIT2, GOT2P2, DPF2, C5orf22,
MPG, CARD9, ARL6IP6, AHRR, TGOLN2, MAPKAPK3, CISH, MYO1F, ETV7, KLRB1, CKLF-CMTM1, ACAA2, AP2B1, RAC2, AC007325.1, IL2RG, KRT83, METTL15P1, SPDYE8, TRAPPC11, CACNA2D4, ID2, DHX35, TRGV9, FTH1P24,
LZTS1, TNFSF14, PMS2P5, IST1, UEVLD, PPP2R5D, RP11-196I18.3, SIGLEC17P, KIF22, PIGM, PRH1, IFITM1, AC243687.1, EIPR1, UBE3B, TRGV7, IFI44, CTC-303L1.1, TOMM20P2, PSMB9, CATSPER1, RAP1B, ESYT1, YWHAQ, PTPN22,
EEF1A1P14, PSMB8, ZNF687, MAD2L1BP, ATG13, DTL, RPL7P49, IL17RB, SLC35F6, ANP32E, UBB, B9D2, CNBP, HSPE1-MOB4, RACGAP1, GALNT4, SPN, CLDND1, PAK2, KARS1P1, PIAS3, IMMT, RPSAP6, CCDC97, LSP1,
HMGN2P17, RP11-180P8.4, PPIA, TBK1, CARD17P, CTD-2353N24.1, HTATSF1, G3BP1, IL9R, PSMD10, CENPCP1, UBE2C, ENTPD1, NOD2, CASP9, RAE1, SCYL3, HNRNPK, TMX1, NCAPG2, FBXO5, HLA-A, SNX19P2, IKBKE, IL26,
RNF207, PHTF2, ARPC2, NRM, MYCBP, GU182353.1, IGHEP2, RP11-5N19.3, IL4I1, IFNL1, S100A4, C14orf119, RPS6KA5, RP11-217O12.1, RP11-420H19.3, PDE6G, SEPSECS, BMAL1, MARS2, TMEM200A, PSME2, NDUFS8, UCP2, OAS2, LASP1,
OSTF1, CYB561D2, HPRT1, STMP1, APOBEC3B, CDC42, XXBAC-B476C20.10, AC096582.9, RNF34, RPEP5, CCND2, C1GALT1, RP11-234B24.6, RP11-252I14.2, VCF1, RP11-504G3.4, RP11-64K7.1, ATP10A, PSMA1, CDK2AP2, YWHAEP7, TMEM167A, CPNE7, STAT4
